Organism: Gallus gallus
Source: Gene Ontology annotations
Aspect: molecular function
Evidence codes: IEA electronic annotation

Genes annotated directly (2):
- FGFR1 (fibroblast growth factor receptor 1): enables, IEA
- FGF20 (fibroblast growth factor 20): enables, IEA

GO term: receptor-receptor interaction
The aggregation, arrangement and bonding together of two or more different receptor complexes that individually undergo combination with a hormone, neurotransmitter, drug or intracellular messenger to form a higher level receptor complex. The formation of the higher level complex initiates a change in cell function.
Identifier: GO:0090722
Synonyms: hetero-receptor complex formation
Parent terms: is a signaling receptor binding
